Organism: Homo sapiens
Source: KEA3, GTEx.coexp library
Content: genes co-expressed with the kinase across GTEx samples

Co-expressed genes (300):
AXIN1, FCAR, DCAF15, HCAR3, DEDD2, PIAS1, INTS4, XAB2, PCED1B-AS1, HCST, GZMA, APBA3, FKBP8, TRAT1, LCK, E2F2, OR2W3, TRIM10, FAM193B, APOBR, PRSS57, CYTIP, GZMB, CHIC2, CARD19,
MIIP, CD3E, KIR2DL4, TGFB1, BIN2, CRTC2, SAP25, HLA-A, CD8B, PTPN7, TBX21, AMDHD2, STX5, CCDC9, CEACAM3, CEACAM21, CD5, CD247, ING1, YY1AP1, BANP, NADSYN1, TEPSIN, PSTPIP1, UBASH3A,
NFKBID, SAMD3, WASH2P, ZNF394, CD40LG, PRKD2, CCDC22, ZFAND2B, HSH2D, AOAH, RIN3, TAFAZZIN, SLA2, FERMT3, RRN3P2, CR1L, TRIM58, ZBP1, SF3A2, LPAR2, RAC2, LINC00528, CD96, TBC1D25, INPP5D,
FAM117A, KLRD1, H1-4, RMC1, MEFV, H2BC4, SH2D1A, MXD3, PILRA, CTDP1, TOR2A, WAS, ATG16L2, EPB42, TLE3, PLEK, YJU2B, CXorf65, ARMH1, SEPTIN1, UBA52, OSM, FBXO7, CCDC61, DENND1C,
PYHIN1, PRMT2IP, H2AC6, TXK, CCDC159, SEMA3F-AS1, R3HDM4, TBC1D10C, IRF7, MFSD2B, CD7, HCAR2, ARID3B, ITGAL, ZAP70, CTSW, FBXL20, STXBP2, LINC02481, PRAM1, STK10, XRCC3, NCR1, PTPRCAP, TMEM234,
KMT5C, ARAP1-AS2, NUTM2B-AS1, NINJ1, NCR3, MKRN1, ANKRD13D, RALY, SUMO4, ARRB2, IL2RG, BPI, MAX, CD244, CD2, RNF166, SIPA1, USP15, TREM1, VAV1, TRAF3IP3, CNOT3, ELL, NARF, NKG7,
CD300LB, ZDHHC18, HDAC10, LRCH4, SKAP1, PHF21A, DEF6, TIGIT, R3HCC1L, FAM53C, PPCDC, ITGB2-AS1, FCN1, TSPAN32, LAT, ZNF586, SHISAL2A, SART1, TACC3, GRAP2, FLT3LG, CD37, POLL, ARHGAP25, GMEB2,
GRK6, RNASEK, GMIP, HLA-B, CD300A, FGD3, NRM, ZNF276, HBA1, MXD1, UIMC1, ZNF746, GPR18, GZMM, CLASRP, CEBPE, XRCC1, RAB44, ASCC2, VSTM1, SCML4, MCTP2, GTPBP1, PHOSPHO1, ACAP1,
SH2D2A, RHD, ARAP1, KLRK1, RHOG, FMNL1, AKNA, PRR14, PPP1R35, ISG20, SIGLEC7, ZBTB48, GPR108, OGFR, GATA1, GFI1B, MEF2B, HBD, FCRL6, LST1, LINC00570, ABCA7, ARHGAP45, PLAUR, ADAM8,
SYTL3, LY9, PADI4, RUBCNL, PBX2, HBM, FCHSD1, CPNE1, KLRF1, APOBEC3D, POLM, SNX20, HBA2, LCP2, NDOR1, PGLYRP1, H2AC20, USP4, CD6, TNFRSF1B, TOP3B, CDC34, MTMR3, TMEM71, H1-3,
DCAF12, C5AR1, ARHGAP15, ANXA2R, LYL1, H3C4, UNC13D, RASAL3, RELT, UBALD2, SIRPB1, BUD13, GPSM3, LINC02649, DENND2D, TMIGD2, PATL2, H2BC11, PFKFB4, LSP1, IL12RB1, CDC42SE1, H2BC18, ABI3, HBB,
DHX34, PHF12, CCNK, PDE6G, B4GALT3, FASLG, ZBTB17, STX10, TMUB2, PIK3R5, CNPY3, SLC25A37, KLRB1, CD3D, SIRPG, TAGAP, CCDC174, DOK2, ADGRG3, ARHGAP9, CORO7, SH3BP1, UNC119, PPP4C, RAD9A

Kinase: CLK3 (CDC like kinase 3)
